# cellular response to phosphate starvation

Organism: Mus musculus
Source: Gene Ontology annotations
Aspect: biological process
Evidence codes: IDA direct assay; ISO sequence orthology

Any process that results in a change in state or activity of a cell (in terms of movement, secretion, enzyme production, gene expression, etc.) as a result of deprivation of phosphate.

Genes annotated directly (2):
- Comt (catechol-O-methyltransferase): acts upstream of or within, IDA PMID:23863468
- Slc34a1 (solute carrier family 34 (sodium phosphate), member 1): involved in, ISO

Identifier: GO:0016036
Parent terms: is a cellular response to starvation
